# ciliary neurotrophic factor receptor binding

Organism: Macaca mulatta
Source: Gene Ontology annotations
Aspect: molecular function
Evidence codes: IBA biological aspect of ancestor; IEA electronic annotation

Binding to a ciliary neurotrophic factor receptor.

Genes annotated directly (4):
- IL6ST (interleukin 6 cytokine family signal transducer): enables, IEA
- CRLF1 (cytokine receptor like factor 1): contributes to, IEA
- LIFR (LIF receptor subunit alpha): enables, IBA; IEA
- CNTF (ciliary neurotrophic factor): enables, IEA

Identifier: GO:0005127
Parent terms: is a cytokine receptor binding
